Gene set: TG(20:1(11Z)/24:1(15Z)/22:5(7Z,10Z,13Z,16Z,19Z))
Species: Homo sapiens
Database: Harmonizome dataset HMDB Metabolites of Enzymes
Link: http://www.hmdb.ca/metabolites/HMDB50582
Set type: metabolite
Association: protein-metabolite associations by manual literature curation
Measurement: association by literature curation

Genes (34):
PNLIP, SLC27A1, LIPA, P4HB, MTTP, APOA5, DGAT2, APOA1, PLB1, LIPF, CETP, PNLIPRP1, LIPC, MOGAT2, APOB, MOGAT3, CPT1B, PNPLA3, DGAT1, APOC3, CPT2, LIPE, MGLL, LIPG, CEL,
PNPLA4, PNLIPRP2, APOA4, CES1, CPT1A, MOGAT1, LPL, APOE, CD36
